5S rRNA binding
Xenopus laevis, Gene Ontology annotations

Binding to a 5S ribosomal RNA, the smallest RNA constituent of a ribosome.

Identifier: GO:0008097
Parent terms: is a rRNA binding
Aspect: molecular function
Evidence codes: IEA electronic annotation

Genes annotated directly (2):
- rpl5.S (ribosomal protein L5 S homeolog): enables, IEA
- rpl5.L (ribosomal protein L5 L homeolog): enables, IEA
